GO term: interleukin-22 receptor binding
Species: Mus musculus
Database: Gene Ontology annotations
Description: Binding to an interleukin-22 receptor.
Identifier: GO:0045518
Parent terms: is a cytokine receptor binding
Aspect: molecular function
Evidence codes: IPI physical interaction

Genes annotated directly (1):
- Il20 (interleukin 20): enables, IPI with Il22ra1 (has input Il22ra1) PMID:21844205
